immunoglobulin-mediated membranoproliferative glomerulonephritis
Homo sapiens, GenCC gene-disease validity submissions

Identifier: MONDO:0014005

Genes (1):
- DGKE (diacylglycerol kinase epsilon): moderate (autosomal recessive, Ambry Genetics); strong (autosomal recessive, Labcorp Genetics (formerly Invitae)) PMID:23274426; strong (autosomal recessive, PanelApp Australia) PMID:23274426 PMID:23542698
